GO term: 2-(3-amino-3-carboxypropyl)histidine synthase activity
Species: Bos taurus
Database: Gene Ontology annotations
Description: Catalysis of the reaction S-adenosyl-L-methionine + L-histidine-[translation elongation factor 2] = S-methyl-5-thioadenosine + 2-[(3S)-3-amino-3-carboxypropyl]-L-histidine-[translation elongation factor 2].
Identifier: GO:0090560
Parent terms: is a transferase activity, transferring alkyl or aryl (other than methyl) groups
Aspect: molecular function
Evidence codes: IEA electronic annotation; ISS sequence or structural similarity

Genes annotated directly (2):
- DPH1 (diphthamide biosynthesis 1): contributes to, IEA; ISS | enables, IEA; ISS
- DPH2 (diphthamide biosynthesis 2): contributes to, IEA; ISS | enables, IEA
